microRNA set: response to UV-C (GO:0010225)
Species: Rattus norvegicus
Database: miEAA, GO Annotations indirect mature

microRNAs (1):
- rno-miR-29a-3p
